# embryonic process involved in female pregnancy

Organism: Bos taurus
Source: Gene Ontology annotations
Aspect: biological process
Evidence codes: ISS sequence or structural similarity

A reproductive process occurring in the embryo or fetus that allows the embryo or fetus to develop within the mother.

Genes annotated directly (1):
- EMP2 (epithelial membrane protein 2): involved in, ISS

Identifier: GO:0060136
Parent terms: is a multicellular organismal reproductive process; part of female pregnancy; part of embryo development ending in birth or egg hatching
